Organism: Homo sapiens
Source: miEAA, NPInter mature

microRNAs (33):
hsa-miR-103a-2-5p, hsa-miR-548h-5p, hsa-miR-548i, hsa-miR-495-3p, hsa-miR-3120-3p, hsa-miR-548j-5p, hsa-miR-548l, hsa-miR-142-3p, hsa-miR-548k, hsa-miR-1283, hsa-miR-548w, hsa-miR-330-3p, hsa-miR-1257, hsa-miR-545-3p, hsa-miR-7-2-3p, hsa-miR-548b-3p, hsa-miR-548c-3p, hsa-miR-548d-3p, hsa-miR-127-3p, hsa-miR-107, hsa-miR-559, hsa-miR-548u, hsa-miR-570-3p, hsa-miR-548x-3p, hsa-miR-548a-5p,
hsa-miR-641, hsa-miR-4310, hsa-miR-16-2-3p, hsa-miR-195-3p, hsa-miR-548p, hsa-miR-7-1-3p, hsa-miR-497-3p, hsa-miR-1179

microRNA set: CD9
